Organism: Homo sapiens
Source: DSigDB
Evidence: approved drug, PubChem bioassay activity

Targets (8):
- AR (androgen receptor): Potency 0.003 uM; Potency 0.0338 uM; Ratio Potency (uM) 0.0351016 uM
- CFTR (CF transmembrane conductance regulator)
- IL1B (interleukin 1 beta)
- NPSR1 (neuropeptide S receptor 1): Potency 2.5119 uM
- NR3C1 (nuclear receptor subfamily 3 group C member 1): Ratio Potency (uM) 0.00262134 uM
- SLC5A7 (solute carrier family 5 member 7)
- SMARCA2 (SWI/SNF related BAF chromatin remodeling complex subunit ATPase 2)
- TDP1 (tyrosyl-DNA phosphodiesterase 1): Potency 23.715 uM

Compound: difluprednate
